adenylate cyclase-activating serotonin receptor signaling pathway
Rattus norvegicus, Gene Ontology annotations

An adenylate cyclase-activating G protein-coupled receptor signaling pathway initiated by serotonin binding to its receptor, and ending with the regulation of a downstream cellular process.

Identifier: GO:0007192
Synonyms: serotonin receptor, adenylyl cyclase activating pathway
Parent terms: is a adenylate cyclase-activating G protein-coupled receptor signaling pathway; is a serotonin receptor signaling pathway
Aspect: biological process
Evidence codes: IDA direct assay; ISO sequence orthology; ISS sequence or structural similarity

Genes annotated directly (5):
- Htr6 (5-hydroxytryptamine receptor 6): involved in, ISS; ISO
- Htr4 (5-hydroxytryptamine receptor 4): involved in, ISS; ISO
- Adcy6 (adenylate cyclase 6): involved in, ISO
- Gnas (GNAS complex locus): involved in, ISO
- Htr7 (5-hydroxytryptamine receptor 7): involved in, IDA PMID:8394362; ISO
